Set: ESO26
Species: Homo sapiens
Database: Harmonizome dataset DepMap CRISPR Gene Dependency
Description: cell line derived from -666 (Catalogue of Somatic Mutations In Cancer)
Link: https://depmap.org/portal/cell_line/ACH-001496
Set type: cell line
Association: gene-cell line associations by sensitivity of cell line to gene knockdown
Measurement: relative cell proliferation

Genes (214):
MYH14, NEK2, FRA10AC1, CCSER2, PIP4K2B, LHB, JUP, GRB7, IKZF3, CDX2, FBXO47, CD46, E2F8, ARHGAP23, TCAP, PCGF2, PGAP3, MYL6, MYL11, MIEN1, PNMT, GPSM2, FBXO7, GDPD3, RNF146,
STARD3, BORCS6, SPINT2, SEZ6L2, LASP1, OR6N1, CXCL13, KCNMB3, GABRG3, SPMAP1, NUDT11, POTEF, OR2A12, EVPL, OR1E1, CCND2, ABTB1, KRT36, RASAL1, ASB3, TRIM72, CHMP1A, FBXO38, OR8H2, TMOD2,
OR8G5, SLC5A3, IST1, SBK1, OR10K2, KYAT3, NIPAL4, CCDC158, TBC1D10B, OR11H6, ALMS1, NCF1, SLC25A23, BCKDK, RAPGEFL1, ERBB3, ZNF584, VPS4B, BORCS7, OR52B6, PAN3, KCNMA1, EPHB6, AKT1, CD300E,
ACO1, ATG7, FBXW7, C2CD5, TBX6, ADAM15, SPRY3, WDR4, CHI3L2, DCAF15, FCGR3B, RB1CC1, ARF5, SEMA5B, ZNF526, AP1G1, ZNF236, DHX35, RAB35, GRHL2, KXD1, POTEE, SH3GLB1, DUSP8, CFDP1,
ERBB2, ATG9A, OR10Q1, UBR7, ATG14, PCP2, ALX3, GAA, ZBTB7B, EEF1E1, GBP2, VPS26A, NOSIP, BCL7C, DNAL4, PRAMEF2, FADD, DNAJC5B, POLR3D, DUSP13B, RASL10B, QPRT, ANAPC13, RIF1, DTX1,
APC, MED25, MMRN2, SLC20A1, FYB2, PLA2G4F, BOK, SLC7A1, KEAP1, TNFAIP1, ZBTB7C, RAX2, NPBWR1, EGFR, DUSP29, DUOXA1, KLF3, CCDC12, EGFL8, GYS1, PCM1, PPEF2, GCM1, GPATCH1, COP1,
OR10G7, CROCC, CEP97, ADAM23, NSRP1, DCTPP1, OTOP3, PSKH2, YPEL3, ZDHHC11, ATG101, HEYL, GATA6, CDCP2, ATP10A, REXO1, OR2F2, KATNIP, TSC2, ARID4A, ASGR1, OR6X1, MMP14, FADS2, PRAMEF4,
KMT2C, BAG5, UBE2A, CD300LB, GNG11, GAGE12H, AGAP9, MAPK7, HEATR5B, CPNE6, FNDC7, OTUD5, UGT2A1, DET1, SYT6, UQCR10, RREB1, STXBP3, LOX, RTP5, ZNHIT1, DAPK3, UAP1, ACSM2A, LENG8,
MCF2L, DPCD, PATL2, SLC24A3, C18ORF21, FIMP1, SLC15A3, OR4A16, RGPD4, DCTN1, ZC3H10, LENG1, GLDC, TSPAN18
